Organism: Saccharomyces cerevisiae S288C
Source: Gene Ontology annotations
Aspect: biological process
Evidence codes: IEA electronic annotation; IGI genetic interaction; IMP mutant phenotype

Genes annotated directly (4):
- BST1 (Bst1p): involved in, IGI with UniProtKB:Q765A7 PMID:14734546
- CWH43 (Cwh43p): involved in, IMP PMID:27462707
- GWT1 (glucosaminyl-phosphotidylinositol O-acyltransferase): involved in, IEA
- LAS21 (mannose-ethanolamine phosphotransferase LAS21): involved in, IEA

Further genes annotated to more specific terms (33):
ARV1, AUR1, CDC1, CSG2, CSH1, DPM1, ERI1, GAA1, GAB1, GPI1, GPI10, GPI11, GPI12, GPI13, GPI14, GPI15, GPI16, GPI17, GPI18, GPI19, GPI2, GPI8, GUP1, GUP2, IPT1,
MCD4, PBN1, PER1, PGA1, SMP3, SPT14, SUR1, TED1

GO term: GPI anchor metabolic process
The chemical reactions and pathways involving glycosylphosphatidylinositol anchors, molecular mechanisms for attaching membrane proteins to the lipid bilayer of cell membranes. Structurally they consist of a molecule of phosphatidylinositol to which is linked, via the C-6 hydroxyl of the inositol, a carbohydrate chain. This chain is in turn linked to the protein through an ethanolamine phosphate group, the amino group of which is in amide linkage with the C-terminal carboxyl of the protein chain, the phosphate group being esterified to the C-6 hydroxyl of the terminal mannose of the core carbohydrate chain.
Identifier: GO:0006505
Synonyms: glycosylphosphatidylinositol metabolic process; glycosylphosphatidylinositol metabolism; GPI anchor metabolism
Parent terms: is a glycerophospholipid metabolic process; is a glycolipid metabolic process
Child terms with annotated genes: GPI anchor biosynthetic process (31); mannosyl diphosphorylinositol ceramide metabolic process (5)
